P00052 TGF beta signaling pathway
Homo sapiens, miEAA, miRWalk Pathways mature

microRNAs (153):
hsa-miR-195-5p, hsa-miR-590-3p, hsa-miR-194-5p, hsa-miR-335-5p, hsa-miR-877-5p, hsa-miR-182-5p, hsa-miR-93-3p, hsa-miR-20a-5p, hsa-miR-17-5p, hsa-miR-26b-5p, hsa-miR-483-3p, hsa-miR-376a-3p, hsa-miR-375-3p, hsa-miR-22-3p, hsa-miR-200c-3p, hsa-miR-615-3p, hsa-miR-129-5p, hsa-miR-92b-3p, hsa-miR-376b-3p, hsa-miR-130b-3p, hsa-miR-622, hsa-miR-30c-5p, hsa-miR-216a-5p, hsa-miR-320a-3p, hsa-miR-145-5p,
hsa-let-7c-5p, hsa-miR-340-5p, hsa-miR-30a-3p, hsa-miR-101-3p, hsa-miR-10a-5p, hsa-miR-31-3p, hsa-miR-324-3p, hsa-miR-633, hsa-miR-222-3p, hsa-miR-302c-3p, hsa-miR-181d-5p, hsa-miR-130b-5p, hsa-miR-130a-3p, hsa-miR-181b-5p, hsa-miR-149-5p, hsa-miR-93-5p, hsa-miR-141-3p, hsa-miR-27b-3p, hsa-miR-197-3p, hsa-miR-25-3p, hsa-miR-96-5p, hsa-miR-320b, hsa-miR-769-5p, hsa-miR-1-3p, hsa-miR-98-5p,
hsa-miR-103a-3p, hsa-miR-147a, hsa-miR-29c-3p, hsa-miR-374a-5p, hsa-miR-374b-5p, hsa-miR-33a-5p, hsa-let-7e-5p, hsa-miR-30b-5p, hsa-miR-99a-5p, hsa-miR-29a-3p, hsa-miR-663a, hsa-miR-454-3p, hsa-miR-204-5p, hsa-miR-16-5p, hsa-miR-215-5p, hsa-miR-200b-3p, hsa-let-7b-5p, hsa-miR-1180-3p, hsa-miR-30d-5p, hsa-miR-505-5p, hsa-miR-125b-5p, hsa-miR-21-5p, hsa-miR-181a-5p, hsa-miR-7-5p, hsa-miR-24-3p,
hsa-miR-221-3p, hsa-miR-200a-3p, hsa-miR-423-5p, hsa-miR-217-5p, hsa-miR-122-5p, hsa-miR-186-5p, hsa-miR-19b-3p, hsa-miR-214-3p, hsa-miR-18a-3p, hsa-miR-128-3p, hsa-miR-218-5p, hsa-miR-590-5p, hsa-miR-376a-5p, hsa-miR-23b-3p, hsa-miR-210-3p, hsa-miR-324-5p, hsa-miR-19a-3p, hsa-miR-421, hsa-miR-372-3p, hsa-miR-193b-3p, hsa-let-7a-5p, hsa-miR-376c-3p, hsa-miR-143-3p, hsa-miR-935, hsa-miR-199a-5p,
hsa-miR-484, hsa-miR-26a-5p, hsa-miR-15b-5p, hsa-miR-652-3p, hsa-miR-140-5p, hsa-miR-106b-5p, hsa-miR-29b-3p, hsa-miR-140-3p, hsa-miR-192-5p, hsa-miR-302d-3p, hsa-let-7c, hsa-miR-181c-5p, hsa-miR-100-5p, hsa-miR-302b-3p, hsa-miR-92a-3p, hsa-miR-520h, hsa-miR-148b-3p, hsa-miR-9-5p, hsa-miR-1301-3p, hsa-let-7d-5p, hsa-miR-423-3p, hsa-miR-146a-5p, hsa-miR-199a-3p, hsa-miR-877-3p, hsa-miR-424-5p,
hsa-miR-760, hsa-miR-28-5p, hsa-let-7g-5p, hsa-miR-124-3p, hsa-miR-342-3p, hsa-miR-126-3p, hsa-miR-30a-5p, hsa-miR-142-3p, hsa-miR-483-5p, hsa-miR-302a-3p, hsa-miR-125a-5p, hsa-miR-744-5p, hsa-miR-1226-3p, hsa-miR-412-3p, hsa-miR-429, hsa-miR-15a-5p, hsa-miR-18a-5p, hsa-miR-196a-5p, hsa-miR-148a-3p, hsa-miR-766-3p, hsa-miR-155-5p, hsa-miR-34a-5p, hsa-miR-150-5p, hsa-miR-301a-3p, hsa-miR-10b-5p,
hsa-miR-20b-5p, hsa-miR-224-5p, hsa-miR-455-3p
